Gene list: SPOCK2
Species: Homo sapiens
Database: Harmonizome dataset Pathway Commons Protein-Protein Interactions
Description: sparc/osteonectin, cwcv and kazal-like domains proteoglycan (testican) 2. This gene encodes a protein which binds with glycosaminoglycans to form part of the extracellular matrix. The protein contains thyroglobulin type-1, follistatin-like, and calcium-binding domains, and has glycosaminoglycan attachment sites in the acidic C-terminal region. Three alternatively spliced transcript variants that encode different protein isoforms have been described for this gene. [provided by RefSeq, Oct 2011] (NCBI Entrez Gene Database, 9806)
Link: http://www.ncbi.nlm.nih.gov/gene/9806
Set type: interacting protein
Association: protein-protein associations from low-throughput or high-throughput protein-protein interaction data
Measurement: association by data aggregation

Genes (3):
SPOCK3, PLXNB3, TES
